Organism: Homo sapiens
Source: Enrichr library Jensen TISSUES
Set type: genes or proteins expressed in a tissue or cell type
Resource: http://tissues.jensenlab.org/

Genes (27):
PMM2, VPS26C, FRA10AC1, ACADVL, CENPE, FMR1, UROD, GBE1, RHCE, PTER, SRY, HIRA, CECR7, LRRN1, PPP2R3B, PRPF31, ABCD1, AGO2, LRCH4, ASMTL, HEXA, PRINS, ZFY, HMGCL, CECR2,
UFD1, CNTN4

Set: Amniocyte
